Relations of Homo sapiens PIRT in curated interaction databases, through Pathway Commons

PIRT interacts with NR3C1 (BioGRID) [PMID 31182584].